Macrocallista nimbosa: curated Gene Ontology annotations
Source: UniProt-GOA
Evidence codes: EXP inferred from experiment

extracellular region (cellular component, GO:0005576)
- P69145 (FMRFamide): located in, EXP PMID:909875; located in, EXP PMID:877582
